Organism: Homo sapiens
Source: Gene Ontology annotations
Aspect: biological process
Evidence codes: IDA direct assay; ISS sequence or structural similarity

Genes annotated directly (3):
- MIR199A1 (microRNA 199a-1): involved in, ISS; ISS (occurs in heart right ventricle)
- MIR20A (microRNA 20a): involved in, ISS (part of cellular response to hypoxia; occurs in heart right ventricle)
- TRPC3 (transient receptor potential cation channel subfamily C member 3): involved in, IDA PMID:19287093

Genes annotated directly: involved in, ISS (6):
- MIR34B (microRNA 34b)
- MIR17 (microRNA 17)
- MIR214 (microRNA 214)
- APLNR (apelin receptor)
- MIR34C (microRNA 34c)
- MIR208A (microRNA 208a)

Complexes and other annotated entities (1):
- hsa-miR-155-5p: acts upstream of, ISS

GO term: positive regulation of cardiac muscle hypertrophy in response to stress
Any process that activates or increases the frequency, rate or extent of cardiac muscle hypertrophy in response to stress.
Identifier: GO:1903244
Synonyms: up regulation of cardiac muscle hypertrophy in response to stress; up-regulation of cardiac muscle hypertrophy in response to stress; upregulation of cardiac muscle hypertrophy in response to stress
Parent terms: is a positive regulation of cardiac muscle hypertrophy; is a positive regulation of cardiac muscle adaptation; is a regulation of cardiac muscle hypertrophy in response to stress
Regulates: positively regulates cardiac muscle hypertrophy in response to stress
